Disease: developmental and epileptic encephalopathy 48
Species: Drosophila melanogaster
Database: Alliance of Genome Resources disease annotations
Description: A developmental and epileptic encephalopathy characterized by seizure onset before 1 year of age, global developmental delay, intellectual disability, absent speech, and minimal or absent motor development that has material basis in homozygous or compound heterozygous mutation in the AP3B2 gene on chromosome 15q25.
Identifier: DOID:0080448
Synonyms: AP3B2-RELATED CONDITION; DEE48; early infantile epileptic encephalopathy 48; EIEE48
Parent terms: is a early infantile epileptic encephalopathy; is a autosomal recessive disease; is a developmental and epileptic encephalopathy
Evidence codes: IEA electronic annotation

Associated genes (1):
- rb (ruby): implicated via orthology, IEA based on AP3B2 (Hsa)
